Gene list: pkctheta
Species: Homo sapiens
Database: Harmonizome dataset GeneRIF Biological Term Annotations
Set type: biological term
Association: gene-biological term associations from literature-supported statements describing functions of genes
Measurement: association by literature curation

Genes (24):
PRKCA, KCNA3, KIT, PRKCI, FOSL1, GP6, REL, ESR1, ANO1, PRKCQ, NOTCH1, TCL1A, TRAF6, PRKCH, PRKCB, SPN, CDKN1B, NFKB1, RUNX1, RUNX3, FOXO3, PLCG1, KCNA5, WAS
